Organism: Homo sapiens
Source: ChEA3 tissue library, muscle
Content: genes co-expressed with the factor in samples of this tissue

Co-expressed genes (300):
TAF8, NFX1, TSEN2, GTPBP10, ZNF7, NRDE2, ZNF250, ZNF169, CMSS1, ABCC9, GABPB2, HYKK, ZFYVE26, SLC25A16, ZNF674, ZBTB25, ARSG, ZNF774, CASP10, TCEANC, RFFL, ZNF19, ZNF383, PIAS2, ELMOD3,
RP11-568K15.1, ZNF490, MTO1, ZNF546, ZNF527, TFAP4, RP11-286N22.8, NOL9, ZNF844, ZNF101, ZNF233, P2RX5-TAX1BP3, SHPRH, SPIB, SGK3, BCAS3, RPS6KA5, WHAMM, ZNF440, ZNF283, PSMG4, SLC60A2, UBR2, LAIR1, ZNF280D,
SMYD4, BCLAF3, ZNF557, PXMP4, RPS6KL1, MCPH1, TCF23, MLANA, TCEANC2, MAPKAPK5, ZNF385C, RP11-9J18.1, ZNF70, GMEB1, ZNF891, CATSPER2, LAT2, ZNF717, HCAR1, FGGY, VTI1A, SLC52A1, SPN, GTF2IP7, ARL17B,
FAM106A, RP11-111M22.2, CFAP74, AL354822.1, FUT1, ZNF506, OTUD7B, SLC35E3, HINFP, INPP5B, VCPIP1, PCDHGA8, PLPP2, ZNF791, IGSF6, WDR7, TTC21B, NKAP, SNX29P2, CCL22, ETFBKMT, GOLGA8R, MTPAP, AMN1, AP3B2,
ZNF549, NCMAP, KANSL1L, COX18, ZNF429, DHODH, CTCFL, TUBGCP5, TMEM192, DPH6, DIAPH2, PKD1L2, MPV17L, ZNF543, ZNF554, RP11-58E21.1, ACSL6, RP11-551L14.4, CPSF2, USHBP1, TMEM236, RP11-386I23.1, CDKAL1, MSANTD1, FBXL20,
ZNF570, PNPO, CIITA, B3GALNT2, ZNF44, MYO15A, PPP5D1P, C2orf92, ADCY2, TTC7B, ZNF264, GIGYF2, NLRC3, MAP4K1, KIR3DX1, FAM221A, WDR31, ABHD1, ICE2, LINC02210, FERRY3, MIGA1, GRM6, YWHAQP5, XPNPEP3,
PEX26, METTL8, PDE12, UPB1, NANOG, IKZF3, GPLD1, SCAI, ZC3H6, CFLAR, CEP350, GPALPP1, FADS6, ABRAXAS1, ZNF713, GPR37L1, COL28A1, CHST12, RP11-454F8.2, ZNF234, SSTR2, VPS13D, LRRC74B, RP1-76C18.1, MCF2L2,
DGKG, MORN3, ACAP1, ZC3H12D, RASGRP3, VPS53, ZNF273, ZNF236, TDRD3, ECPAS, ZNF347, KIF6, ORC2, C15orf40, ZNF26, TRAPPC12, CTB-134H23.3, N4BP2L2, UBN2, PINLYP, MRPS17P1, ZNF793, CA5A, SEC14L6, HECTD1,
C2orf81, HOOK3, ZNF780B, NEK4, AP003068.18, ZNF662, CYP4F8, ANGEL2, AFG2A, MEIOC, ATP1A4, RP11-124L9.1, ZNF225, NEK10, ACSF3, ZNF620, HYPK, CATSPERG, SYNE2, NUGGC, USP24, LRTOMT, TPP2, AKR1B15, PCBD2,
DLEU1, ICA1L, EPC1, RP1L1, LY9, RP11-231P20.2, SH2D3A, USP37, USP15, GFOD2, CAPS, ZBTB3, THAP6, SCART1, METTL2B, ZFP14, THADA, SFXN5, ASPA, GTF2IRD2, CDC20B, EXOSC6, RP5-1198O20.5, MACROD2, IKZF2,
AGO3, ZNF445, TPRXL, LRRC57, ZBTB8B, FNIP1, KIN, IL12RB1, SLC25A45, ZNF407, F8, TTC16, ZNF200, LRCH3, LRIG2, PARP6, SNX13, SAG, RP11-307A17.2, ESR2, AC024560.3, SLC5A5, FAM47E, GFI1B, PRRG4,
DNAJC16, CLN3, PCDHGA6, GPR155, ZNF843, RP11-484L7.2, CLASP2, NQO2, SANBR, HAVCR2, GADL1, FMO5, CTRC, C12orf60, PUS10, DEPDC5, ZNF573, NEDD4, NPFFR1, RBSN, FGD5P1, BX004987.1, CASP14, PGPEP1, ZZEF1

Transcription factor: ZNF619 (zinc finger protein 619)
